EPAS1 (endothelial PAS domain protein 1)
Homo sapiens, ChEA3 tissue library, hematopoietic

Content: genes co-expressed with the factor in samples of this tissue

Co-expressed genes (300):
GNG12, COL4A2, KCNMA1, TGFBI, COL4A1, SNX7, CAV1, ERRFI1, DKK3, VEGFC, SDC4, BOK, TNFRSF12A, RGMB, MMP14, PPP1R3C, AMOTL2, PLPP3, EFEMP1, HTRA1, SERPINH1, FSTL1, FBXL7, IFNWP19, LOX,
PDGFRB, IGFBP3, PEA15, FAP, LRIG3, CCN1, MET, THBS2, NT5E, MEDAG, EVA1A, FHOD3, SPOCK1, SEPTIN10, RND3, LPAR1, SERPINE1, EGFR, TMEM47, MYO1B, FN1, RCN3, HOXC10, LAMB2, ADAMTS1,
ISLR, OLFML3, CALD1, CEP170B, GAS6, CNOT12, SEMA3F, OSMR, HSPG2, SPSB1, ZCCHC24, KRT16, LAMC1, CDC42EP5, AHNAK2, PCDH18, NDST1, CLIC4, STC2, DDR2, MEIS3P1, CD151, KRT34, FAT1, KIRREL1,
SPARC, CHPF, CA12, SBSN, PLXNA1, EFEMP2, MXRA8, SH3PXD2B, ALDH1A3, SULF1, PERP, CHSY3, COL16A1, HRCT1, FNDC4, ARMCX2, GPC1, IGFBP6, SHC1, FIBIN, INHBA, PTX3, COPZ2, FKBP10, CLMP,
LTBP2, NGF, SNAI2, TAGLN, MFGE8, MYOF, FBN1, HYAL2, CAVIN1, SLC1A1, HSPB8, ITGB1, COL12A1, COL5A2, CDH11, LURAP1L, ADAM12, ITGB5, KITLG, NNMT, CAVIN3, RAPH1, EPHA2, SYDE1, LIF,
HSPB2, B3GNT9, SIX2, PDLIM4, C11orf87, FOXD1, BDKRB2, RAB23, NIBAN2, PRRX1, TGM2, RHOD, PCDHGA12, MRGPRF, KRT33B, VEGFA, NUAK1, NFE2L1, ACTA2, WNT5A, FST, ADAMTS12, MMP2, AC004231.7, GLIS2,
LAMA4, IRX2-DT, EXT1, TWIST2, LRRC32, LAMA3, TBX15, LAMB1, ARSJ, TPM1, AC008522.1, SMTN, ITPR3, KRTAP1-5, HAS3, TRPC4, BDNF, LIMA1, COL1A2, KRTAP1-1, CLDN1, LOXL2, LRP1, CEMIP, FRMD6,
ELN, RP11-81B10.2, MRC2, TPM2, TBX18, THY1, TIMP1, CRIM1, EDIL3, DCN, PLOD1, WNT5B, MCAM, ZBTB45P2, HSPA12A, ITGBL1, TMEM54, TEAD1, NRG1, KDELR2, ADAMTS7, TRNP1, PPL, ADAMTS5, C8orf48,
COL3A1, CAP2, NID1, BGN, FSTL3, SLC22A3, SERPINE2, ITGAV, LYPD1, GAS1, LMOD1, C1R, ANXA2, PARVA, NTN4, DCBLD2, ITGA3, SNPH, GALNT5, ANTXR1, PERM1, VASN, POSTN, HMCN1, KRT7,
GATA6, ESM1, SAA1, SHISAL1, HSPB7, TMEM171, BCL9L, RAI14, COL6A1, ARHGAP23, EXTL1, PCDHGA2, MYL9, RPS6KA2, PTHLH, PTGFR, KRT19, ADGRF4, LIMS2, TCIM, WLS, JPH2, COL5A1, PXDC1, LOXL1,
SH2D5, PPIC, DAG1, COL1A1, PCDHGA4, FOXS1, SGCD, RAB11FIP5, CTHRC1, CDR1, HDLBP, RRBP1, IRS1, CLDN5, SCARA3, DSP, ANXA5, PPP1R14C, RFLNA, TPBG, RASD2, BLID, RAMP2, ENG, PKP1,
NLRP3P1, LUM, KISS1, FCN3, FNDC1, BNC1, OIT3, CD276, WWTR1, IGF2, RP11-136F16.2, PRSS23, TGFBR2, LAMB3, IL1A, KCTD11, C1S, KRT14, SEMA7A, TSPAN4, KDR, PVR, AMIGO2, PRICKLE2, CCN2
